Gene list: Auditory Receptor Cell Morphogenesis (GO:0002093)
Species: Homo sapiens
Database: Enrichr library GO Biological Process 2026
Set type: genes annotated to a Gene Ontology biological process
Resource: http://www.geneontology.org/

Genes (10):
- ANKRD24 (ankyrin repeat domain 24)
- CLRN2 (clarin 2)
- PDZD7 (PDZ domain containing 7)
- PLS1 (plastin 1)
- REST (RE1 silencing transcription factor)
- SOD1 (superoxide dismutase 1)
- STRC (stereocilin)
- TPRN (taperin)
- USH1C (USH1 protein network component harmonin)
- WHRN (whirlin)
